GO0046579 positive regulation of ras protein signal transduction
Homo sapiens, miEAA, miRWalk GO mature

microRNAs (39):
hsa-let-7c-5p, hsa-miR-1-3p, hsa-miR-101-3p, hsa-miR-103a-3p, hsa-miR-106a-5p, hsa-miR-107, hsa-miR-124-3p, hsa-miR-128-3p, hsa-miR-130a-3p, hsa-miR-130b-3p, hsa-miR-130b-5p, hsa-miR-148b-3p, hsa-miR-155-5p, hsa-miR-16-5p, hsa-miR-17-5p, hsa-miR-181a-5p, hsa-miR-181c-5p, hsa-miR-183-5p, hsa-miR-185-5p, hsa-miR-186-5p, hsa-miR-196a-5p, hsa-miR-222-3p, hsa-miR-25-3p, hsa-miR-26b-5p, hsa-miR-27a-3p,
hsa-miR-27b-3p, hsa-miR-30b-5p, hsa-miR-30c-5p, hsa-miR-326, hsa-miR-335-5p, hsa-miR-34a-5p, hsa-miR-34b-3p, hsa-miR-34c-5p, hsa-miR-424-5p, hsa-miR-497-5p, hsa-miR-505-3p, hsa-miR-744-5p, hsa-miR-92a-3p, hsa-miR-93-3p
